maleylacetoacetate isomerase activity
Drosophila melanogaster, Gene Ontology annotations

Catalysis of the reaction: 4-maleylacetoacetate = 4-fumarylacetoacetate.

Identifier: GO:0016034
Parent terms: is a cis-trans isomerase activity
Aspect: molecular function
Evidence codes: IBA biological aspect of ancestor; IEA electronic annotation; ISS sequence or structural similarity

Genes annotated directly (2):
- GstZ1 (Glutathione S transferase Z1): enables, IEA; ISS; IBA
- GstZ2 (Glutathione S transferase Z2): enables, IEA; ISS; IBA
